Disease: isolated microphthalmia 6
Species: Rattus norvegicus
Database: Alliance of Genome Resources disease annotations
Description: An isolated microphthalmia characterized by autosomal recessive inheritance reduction in eye size that is restricted to the posterior segment of the eye, extreme hyperopia, and short axial length that has material basis in homozygous or compound heterozygous mutation in the PRSS56 gene on chromosome 2q37.
Identifier: DOID:0060835
Synonyms: MCOP6; posterior nonsyndromic microphthalmia; PRSS56-RELATED CONDITION
Parent terms: is a autosomal recessive disease; is a isolated microphthalmia
Evidence codes: IEA electronic annotation

Associated genes (1):
- Prss56 (serine protease 56): implicated via orthology, IEA based on PRSS56 (Hsa), Prss56 (Mmu)
